Organism: Homo sapiens
Source: miEAA, TransmiR Transcription factors precursor

microRNAs (1):
hsa-mir-155

microRNA set: SMG-1
